# retina

Organism: Drosophila melanogaster
Source: FlyEnrichr library Anatomy GeneRIF
Set type: genes linked to the term through PubMed papers that mention both

Genes (11):
- hth (homothorax)
- bsk (basket)
- ey (eyeless)
- Lar (Leukocyte-antigen-related-like)
- hb (hunchback)
- sdk (sidekick)
- dpp (decapentaplegic)
- noc (no ocelli)
- elB (elbow B)
- Ptp69D (Protein tyrosine phosphatase 69D)
- wg (wingless)
